axon regeneration (GO:0031103)
Caenorhabditis elegans, WormEnrichr library GO Biological Process GeneRIF

Set type: genes linked to the term through PubMed papers that mention both

Genes (34):
aak-2, aff-1, cebp-1, ced-3, ced-4, ced-7, daf-16, ddr-2, dlk-1, efa-6, eff-1, ets-4, fsn-1, goa-1, hif-1, klp-7, let-7, lin-41, mec-7, nape-1, npr-19, npr-32, ptrn-1, pxn-2, rhgf-1,
rpm-1, rsks-1, rtcb-1, sdn-1, shc-1, svh-1, svh-2, tac-1, zyg-8
